microRNA set: GO0016363 nuclear matrix
Species: Mus musculus
Database: miEAA, miRWalk GO mature

microRNAs (28):
mmu-miR-101a-3p, mmu-miR-101b-3p, mmu-miR-124-3p, mmu-miR-130a-3p, mmu-miR-133a-3p, mmu-miR-155-5p, mmu-miR-15a-5p, mmu-miR-17-5p, mmu-miR-181a-5p, mmu-miR-190a-5p, mmu-miR-19a-3p, mmu-miR-1a-3p, mmu-miR-206-3p, mmu-miR-23a-3p, mmu-miR-23b-3p, mmu-miR-24-3p, mmu-miR-26a-5p, mmu-miR-297a-5p, mmu-miR-29a-3p, mmu-miR-29b-3p, mmu-miR-324-3p, mmu-miR-34b-5p, mmu-miR-362-5p, mmu-miR-375-3p, mmu-miR-425-5p,
mmu-miR-541-5p, mmu-miR-7b-5p, mmu-miR-9-5p
